Organism: Homo sapiens
Source: ChEA3 tissue library, retina
Content: genes co-expressed with the factor in samples of this tissue

Co-expressed genes (300):
TNRC6B, TCF20, ZNF805, CFAP263, KLHL11, RETREG3, C1orf115, HIPK1, ZNF41, LMTK2, RP5-1187M17.10, TTC3P1, PHF20, NCOR1, KIF16B, CDS2, NDRG3, DNAJC6, CNNM4, KCNB1, SNX29, CEP120, EFR3A, GNB5, ARK2N,
RGPD8, FMN1, PHLPP2, GAREM1, VMA21, NSF, ZNF432, KIAA0513, MID2, EML6, ASPHD2, NAPB, SAMD8, CTD-2245F17.3, RNF19B, OSBPL2, PRPH2, LYST, CPEB3, OXR1, PPFIA3, VPS13D, GPATCH11, GUCY2D, SEPTIN4,
STX3, DYRK1A, SLC12A5, PCNX2, RS1, SYNJ1, CHD6, ZNF483, LGALSL, CDS1, RHPN2, CBX7, NRL, CYB5D1, CNKSR2, DGKE, ARR3, CSNK1G1, TTBK2, CAMK1D, PAIP2B, ATP8A2, GUCA1A, SYP, SAMD7,
PDE6C, ALDOC, ELOVL4, SLC24A1, ATRN, MAK, AMIGO1, PROM1, SNAP25, ABCA4, ZNF791, ANO2, SLC6A6, FEM1C, CNGB1, LRIT1, CLCN4, TULP4, PDE6B, USP32, DNAJC5, VPS37A, PLEKHM3, JPH3, LRRC8B,
GRK7, MCUR1, GRTP1, SPHKAP, GNAT1, CEP192, SYNGR1, PDZPH1P, GPR152, WDR7, RIMS2, RP11-403I13.4, FRMPD2, PLA2G4C, FBXO31, TMEM237, KRT222, FRMPD1, HLF, ADD1, ZNF540, ZNF875, ELMOD1, RGS9BP, UNC13C,
PDE6G, MADD, CYTH1, PACSIN1, WDR20, GPRASP1, TRAPPC8, TOB2, RPS6KA6, TNRC6C, WIF1, HPCAL4, C2CD2, CFAP47, RAX2, RP1L1, IMPG1, CABP5, KCNV2, CPLX4, DSCAML1, GNB1, YPEL2, SIK2, TULP1,
MBNL2, CABP4, AGT, GPR160, LHFPL3, ZNF880, PPP2R2B, MEGF11, SNPH, MAPK8IP2, USH2A, BBS7, RGS9, GABARAPL1, ZNF525, CRX, ANKRD17, RCAN3, NEURL1, RORA, CACNA1F, DNM3, ENO2, DOK6, KCNJ14,
PHC3, SLC24A4, LRIT2, ZPBP, MAPDA, CACNB2, ARHGAP44, MON1B, DRD1, TMX4, ARL13B, TAB3, HCN1, GRK1, GRM1, STK35, SCAMP5, SYNPR, KLHL8, EPB41L2, GAD1, DUSP10, ATXN1, GNAT2, ARHGEF9,
BRAF, MAP7, N4BP3, ROM1, SCAPER, AIPL1, RALGAPA1, EZH1, CNGA1, NTRK2, TAFA3, DDC, GUCA1C, GPR158, FAM169A, GUCA1B, TRIM37, PCBP3, LRTM1, BCL2L13, RPGRIP1, SLC6A1, PRKCE, DIRAS2, TPD52,
ARHGEF11, SV2B, GNAZ, ATP6V0A1, UNC13B, RTN4RL1, ZNF780B, DNAJC16, PDE6A, CAMTA1, CA2, MEF2C, CIPC, AC025335.1, SLC9A6, FABP12, AKAP11, GAN, DEPDC5, RASSF2, SIPA1L2, AMPH, DOC2B, TDRD7, ANKRD12,
ZNF91, SLC32A1, AKNA, SYT1, DENND5B, UNC119, KIF3B, SNTB2, MOAP1, NEBL, DISC1, PPIP5K1, SLC8A3, ZNF543, NSFP1, RHO, SPECC1L-ADORA2A, RP1, ZC3H6, PTPRN, TMEM215, TMED8, CPE, OPN1MW3, DCLK3,
CCDC146, LNP1, SYNDIG1L, RDH12, BICRAL, CHD9, PCARE, CASZ1, ZNF569, SGIP1, ZNF844, CADM2, HOOK1, NECAP1, VOPP1, SH3GL2, ZBTB46, DMD, PDE8A, AGAP1, CDKL2, PPP1R3F, PLCXD2, RMC1, MTMR7

Transcription factor: ZNF808 (zinc finger protein 808)
